# keratinization

Organism: Canis lupus familiaris
Source: Gene Ontology annotations
Aspect: biological process
Evidence codes: IBA biological aspect of ancestor; IEA electronic annotation

The process in which the cytoplasm of the outermost cells of the vertebrate epidermis is replaced by keratin. Keratinization occurs in the stratum corneum, feathers, hair, claws, nails, hooves, and horns.

Genes annotated directly (3):
- KRT88 (keratin 88): involved in, IEA
- KRT74 (keratin 74): involved in, IEA
- KRT80 (keratin 80): involved in, IEA

Genes annotated directly: involved in, IBA; IEA (17):
- KRT82 (keratin 82)
- KRT76 (keratin 76)
- KRT83 (keratin 83)
- KRT84 (keratin 84)
- KRT78 (keratin 78)
- KRT77 (keratin 77)
- KRT1 (keratin 1)
- KRT86 (keratin 86)
- LOC100683250 (keratin, type II cytoskeletal 3-like)
- KRT127 (keratin 127)
- KRT81 (keratin 81)
- KRT3 (keratin 3)
- KRT73 (keratin 73)
- KRT72 (keratin 72)
- KRT2 (keratin 2)
- KRT75 (keratin 75)
- KRT85 (keratin 85)

Further genes annotated to more specific terms (3):
KRT10, PI3, TGM1

Identifier: GO:0031424
Parent terms: is a multicellular organismal process; part of keratinocyte differentiation
Child terms with annotated genes: cornification (3)
